cranial nerve III
Danio rerio, ZFIN single-gene phenotypes, by affected structure or process

Cranial nerve which innervates muscles of the ocular motor system. The oculomotor nerve innervates the inferior oblique, inferior rectus, medial rectus and superior rectus extraocular muscles.

Identifier: ZFA:0000405
Synonyms: CN-III; occulomotor; oculomotor nerve
Parent terms: is a anatomical entity; is a cranial nerve; part of tegmentum
Aspect: zebrafish anatomy

Genes whose perturbation gives this phenotype (5):
- rtn4b (reticulon 4b): (absent) rw0Tg + MO2-rtn4b ZDB-PUB-140513-98
- chn1 (chimerin 1): (axon mislocalised) WT + MO1-chn1 ZDB-PUB-131119-12; (decreased size) rw0Tg; vu19Tg + MO1-chn1 ZDB-PUB-231019-59; (axon mislocalised) WT + MO3-chn1 ZDB-PUB-131119-12; 5 more
- robo2 (roundabout, axon guidance receptor, homolog 2 (Drosophila)): (mislocalised) robo2<ti272z/ti272z> ZDB-PUB-070212-16; (mislocalised) robo2<te284/te284> ZDB-PUB-070212-16; (mislocalised) robo2<te284/te284>; s356tTg ZDB-PUB-070212-16
- dpysl2b (dihydropyrimidinase like 2b): (oculomotor nerve development decreased process quality) AB + MO1-dpysl2b ZDB-PUB-210629-1; (axon defasciculated) AB + MO1-dpysl2b ZDB-PUB-210629-1; (axon increased branchiness) AB + MO1-dpysl2b ZDB-PUB-210629-1
- nes (nestin): (decreased size) rw0Tg + MO1-nes ZDB-PUB-100223-59
